Term: pineal gland
Species: Rattus norvegicus
Database: TISSUES (Jensen lab), knowledge channel; confidence from 1 to 5
Description: A small, cone-shaped organ in the brain of most vertebrates that secretes the hormone melatonin.
Identifier: BTO:0001067
Parent terms: is a endocrine gland; part of epithalamus
Aspect: BrendaTissueOBO

Genes annotated directly: confidence 4, UniProtKB-RC (5):
- Alox15 (arachidonate 15-lipoxygenase)
- Ywhae (tyrosine 3-monooxygenase/tryptophan 5-monooxygenase activation protein, epsilon)
- Pdc (phosducin)
- Arrb2 (arrestin, beta 2)
- Asmt (acetylserotonin O-methyltransferase)
